Organism: Homo sapiens
Source: TargetScan Human 7.2
Method: predicted from conserved seed matches in 3' UTRs; 8mer sites are usually the strongest, then 7mer-m8 and 7mer-A1

Predicted targets whose best site is 7mer-a1 (62):
ZNF384, SIRAL2, BAZ2B, ANKRD52, DCAF5, SNX27, ZMIZ1, ABAT, LUC7L2, TMEM200C, ZFYVE27, HAPLN4, OGFRL1, KCMF1, RSU1, ZNF512B, TSC22D2, SYNGAP1, NIBAN1, SLC23A2, UCK2, MINDY2, LRRTM3, FMC1-LUC7L2, HMBS,
HOXC11, TLK1, USP46, HSPBAP1, TLX1, NUP43, ADCY6, CBLN2, PLPP3, AIF1L, CELSR3, CCDC85C, PDAP1, KCNB1, AP2B1, AKAP1, CREBZF, APPBP2, MTDH, MMADHC, ANK3, ARHGAP26, LUZP1, DLST, LARP4B,
ITGB4, CDC42EP1, EIF1, NXPE3, LRP3, PDHB, MYLK, ZC3H10, MICOS10, HIC1, GALNT13, UBE2J1

Predicted targets whose best site is 7mer-m8 (21):
APLP2, DLGAP5, GRM4, KIF1B, KLC2, KLF12, KMT5B, LRTM2, LSM14B, PPP4R1L, PTK7, SIPA1L1, TANC2, TRPS1, TSHZ3, UBE2L3, USP47, VLDLR, ZBTB34, ZNF526, ZRANB3

Predicted targets whose best site is 8mer (53):
- ACVR2A (activin A receptor type 2A)
- ACVR2B (activin A receptor type 2B)
- ADAM10 (ADAM metallopeptidase domain 10)
- AGO1 (argonaute RISC component 1)
- AGO3 (argonaute RISC catalytic component 3)
- ANKRD13C (ankyrin repeat domain 13C)
- ARID4B (AT-rich interaction domain 4B)
- C20orf144 (chromosome 20 open reading frame 144)
- CAMTA1 (calmodulin binding transcription activator 1)
- CCDC6 (coiled-coil domain containing 6)
- CCT5 (chaperonin containing TCP1 subunit 5)
- CPSF6 (cleavage and polyadenylation specific factor 6)
- DNAJC6 (DnaJ heat shock protein family (Hsp40) member C6)
- DPY19L3 (dpy-19 like C-mannosyltransferase 3)
- G3BP1 (G3BP stress granule assembly factor 1)
- GNG12 (G protein subunit gamma 12)
- ITPRIPL2 (ITPRIP like 2)
- KCNA1 (potassium voltage-gated channel subfamily A member 1)
- KCND3 (potassium voltage-gated channel subfamily D member 3)
- KDM5A (lysine demethylase 5A)
- KPNA1 (karyopherin subunit alpha 1)
- LINC03122 (long independently transcribed non-coding RNA 3122)
- LRP8 (LDL receptor related protein 8)
- MAP3K2 (mitogen-activated protein kinase kinase kinase 2)
- MARCKS (myristoylated alanine rich protein kinase C substrate)
- MON2 (MON2 regulator of endosome-to-Golgi trafficking)
- MRTFB (myocardin related transcription factor B)
- NAV1 (neuron navigator 1)
- NDUFA2 (NADH:ubiquinone oxidoreductase subunit A2)
- NETO2 (neuropilin and tolloid like 2)
- PCLO (piccolo presynaptic cytomatrix protein)
- PEG10 (paternally expressed 10)
- PIANP (PILR alpha associated neural protein)
- PPARGC1A (PPARG coactivator 1 alpha)
- PPM1L (protein phosphatase, Mg2+/Mn2+ dependent 1L)
- RAB5C (RAB5C, member RAS oncogene family)
- RASL12 (RAS like family 12)
- RELCH (RAB11 binding and LisH domain, coiled-coil and HEAT repeat containing)
- RNF217 (ring finger protein 217)
- RP11-80A15.1
- RPP14 (ribonuclease P/MRP subunit p14)
- SAMD4A (sterile alpha motif domain containing 4A)
- SAMD4B (sterile alpha motif domain containing 4B)
- SHH (sonic hedgehog signaling molecule)
- SLC33A1 (solute carrier family 33 member 1)
- STAG2 (STAG2 cohesin complex component)
- STRBP (spermatid perinuclear RNA binding protein)
- TPR (translocated promoter region, nuclear basket protein)
- TTC28 (tetratricopeptide repeat domain 28)
- USP7 (ubiquitin specific peptidase 7)
- ZBTB46 (zinc finger and BTB domain containing 46)
- ZDHHC9 (zDHHC palmitoyltransferase 9)
- ZNF652 (zinc finger protein 652)

microRNA family: miR-409-5p
